Gene set: double-stranded RNA binding (GO:0003725)
Species: Caenorhabditis elegans
Database: WormEnrichr library GO Molecular Function AutoRIF Predicted zscore
Set type: genes predicted for the term from their co-expression with genes already linked to it

Genes (200):
fbxa-118, cip-2A, sec-6, gldr-2, ced-4, ZK381.63, set-28, C28A5.1, toe-1, teg-4, lag-1, apc-1, orc-4, let-363, B0001.5, apc-17, rpb-2, rif-1.1, set-24, bath-21, mtr-4, T07F8.1, fcd-2, C16C8.21, aspm-1,
mtm-1, scc-1, sur-2, K08F9.4, ttc-17, Y105C5A.31, mcm-7, W06A11.4, let-418, Y79H2A.4, F25G6.1, polq-1, evl-14, emb-5, edc-4, tbck-1, Y119C1A.1, ztf-18, swsn-7, him-17, npp-8, mtk-1, cpsf-1, M03D4.5, rme-6,
pig-1, thoc-2, gei-6, T16G12.6, top-2, zen-4, K06B9.4, set-5, rad-54.L2, lsd-1, jmjd-1.2, jhdm-1, F55A3.6, ythc-2, cdc-5L, smgl-2, hsr-9, lin-65, bltp-2, rbr-2, citk-1, capg-1, C50F2.2, adr-1, utp-20,
fbxa-193, fbxa-95, lin-35, mes-4, F55A3.7, rcq-5, Y50D4A.1, K01A11.3, smc-3, ubr-4, npp-3, athp-2, F12F6.1, hrpk-2, brf-1, cfp-1, M162.9, fbxa-204, ctr-9, set-21, mes-3, ubr-5, aap-1, Y66D12A.1, him-1,
tim-1, wnk-1, nfi-1, sec-5, npp-21, met-2, rod-1, taf-1, sftb-1, efl-1, pole-1, tam-1, plk-1, pcmd-1, bath-7, Y48G1BM.8, apr-1, nhr-249, F52C6.3, unc-40, pbrm-1, atm-1, ani-1, isw-1, npp-6,
nrde-1, prp-8, bath-34, wapl-1, nop-1, dom-3, fbxa-194, B0511.12, trr-1, lin-13, W05H9.2, npp-15, citk-2, snpc-4, rad-50, pcaf-1, fbxa-117, rrf-1, jmjd-2, smg-3, smc-4, dcr-1, Y57A10A.4, T24B8.7, hcp-6,
npp-10, btf-1, fbxa-205, gro-1, bmk-1, sin-3, fbxa-203, fbxc-43, bath-11, gcn-2, catp-8, F55A11.4, F54B3.1, K09E3.2, ints-8, atl-1, smc-6, lin-49, rig-4, ddb-1, ints-4, T26A5.6, ints-2, lex-1, srgp-1,
bath-1, gon-4, cars-2, tftc-3, spt-5, icp-1, sdc-1, ztf-8, rgr-1, mus-101, tra-2, bath-14, smc-5, hira-1, dcap-2, phf-10, Y71H2B.11, fnci-1, F59H6.2, duo-2, lsy-12, smrd-1, spr-5, C18H2.2, swsn-4
